# transport (GO:0006810)

Organism: Mus musculus
Source: miEAA, GO Annotations indirect mature

microRNAs (54):
mmu-miR-703 mmu-miR-150-5p mmu-miR-1952 mmu-miR-486b-5p mmu-miR-486a-5p mmu-miR-1195 mmu-miR-3089-5p mmu-miR-759 mmu-miR-804 mmu-miR-7b-5p mmu-miR-370-3p mmu-miR-344c-3p mmu-miR-344-3p mmu-miR-466g mmu-miR-691 mmu-miR-495-3p mmu-miR-122-5p mmu-miR-546 mmu-miR-713 mmu-miR-669e-5p mmu-miR-34a-5p mmu-miR-709 mmu-miR-1946b mmu-miR-382-5p mmu-miR-764-3p
mmu-miR-449b mmu-miR-1946a mmu-miR-5127 mmu-miR-24-3p mmu-miR-1192 mmu-miR-10a-5p mmu-miR-338-3p mmu-miR-706 mmu-miR-34b-5p mmu-miR-10b-5p mmu-miR-34c-5p mmu-miR-466i-3p mmu-miR-26a-5p mmu-miR-3074-5p mmu-miR-1843a-3p mmu-miR-15a-5p mmu-miR-339-5p mmu-miR-449a-5p mmu-miR-431-5p mmu-miR-298-5p mmu-miR-9-5p mmu-miR-3082-5p mmu-miR-665-3p mmu-miR-350-3p mmu-miR-694
mmu-miR-449c-5p mmu-miR-363-5p mmu-miR-3065-5p mmu-miR-1843b-5p
